programmed cell death (GO:0012501)
Homo sapiens, miEAA, GO Annotations indirect mature

microRNAs (204):
hsa-miR-635, hsa-miR-6870-5p, hsa-miR-762, hsa-miR-550a-3-5p, hsa-miR-4725-3p, hsa-miR-423-3p, hsa-miR-16-5p, hsa-miR-432-3p, hsa-miR-1205, hsa-miR-107, hsa-miR-3129-5p, hsa-miR-6880-5p, hsa-miR-184, hsa-miR-4644, hsa-miR-5700, hsa-miR-6756-5p, hsa-miR-3187-5p, hsa-miR-19a-3p, hsa-miR-7154-3p, hsa-miR-296-3p, hsa-miR-552-3p, hsa-miR-4665-5p, hsa-miR-19b-3p, hsa-miR-7111-5p, hsa-miR-4675,
hsa-miR-222-3p, hsa-miR-433-3p, hsa-miR-6730-5p, hsa-miR-6813-5p, hsa-miR-4648, hsa-miR-3191-3p, hsa-miR-4254, hsa-miR-6507-5p, hsa-miR-374a-5p, hsa-miR-186-3p, hsa-miR-3176, hsa-miR-625-5p, hsa-miR-3187-3p, hsa-miR-221-3p, hsa-miR-4492, hsa-miR-4650-5p, hsa-miR-769-5p, hsa-miR-3922-3p, hsa-miR-335-5p, hsa-miR-587, hsa-miR-1271-3p, hsa-miR-3909, hsa-miR-4741, hsa-miR-320a-3p, hsa-miR-504-3p,
hsa-miR-1249-5p, hsa-miR-4306, hsa-miR-5698, hsa-miR-4758-5p, hsa-miR-423-5p, hsa-miR-26b-5p, hsa-miR-4694-3p, hsa-miR-1298-5p, hsa-miR-1296-3p, hsa-miR-4436a, hsa-miR-6884-3p, hsa-miR-92a-2-5p, hsa-miR-6515-5p, hsa-miR-125b-5p, hsa-miR-23a-3p, hsa-miR-877-3p, hsa-miR-185-3p, hsa-miR-133a-3p, hsa-miR-1587, hsa-miR-6822-3p, hsa-miR-186-5p, hsa-miR-122-5p, hsa-miR-6504-3p, hsa-miR-4668-5p, hsa-miR-7847-3p,
hsa-miR-328-3p, hsa-miR-5787, hsa-miR-4651, hsa-miR-5010-5p, hsa-miR-5196-5p, hsa-miR-5192, hsa-miR-6780b-5p, hsa-miR-6499-3p, hsa-miR-3689d, hsa-miR-6807-5p, hsa-miR-3620-5p, hsa-miR-744-5p, hsa-let-7a-5p, hsa-miR-6829-5p, hsa-miR-218-5p, hsa-miR-4263, hsa-miR-153-5p, hsa-miR-3652, hsa-miR-627-3p, hsa-miR-3179, hsa-miR-764, hsa-miR-215-5p, hsa-miR-4447, hsa-miR-3659, hsa-miR-3945,
hsa-miR-4704-3p, hsa-miR-7154-5p, hsa-miR-4731-5p, hsa-miR-1260b, hsa-miR-550a-5p, hsa-miR-6766-5p, hsa-miR-5094, hsa-miR-5001-5p, hsa-miR-3671, hsa-miR-6842-5p, hsa-miR-452-3p, hsa-miR-6894-5p, hsa-miR-637, hsa-miR-3116, hsa-miR-1302, hsa-miR-873-5p, hsa-miR-4727-3p, hsa-miR-7-5p, hsa-miR-330-3p, hsa-miR-4481, hsa-miR-199b-3p, hsa-miR-4498, hsa-miR-5000-3p, hsa-miR-133b, hsa-miR-1275,
hsa-miR-491-5p, hsa-miR-324-3p, hsa-miR-192-5p, hsa-miR-7151-3p, hsa-miR-766-3p, hsa-miR-4505, hsa-miR-6797-5p, hsa-miR-185-5p, hsa-miR-6860, hsa-miR-4472, hsa-miR-4723-5p, hsa-miR-6774-5p, hsa-miR-5189-5p, hsa-miR-4656, hsa-miR-7110-5p, hsa-miR-4271, hsa-miR-378g, hsa-miR-6851-5p, hsa-miR-765, hsa-miR-1286, hsa-miR-6085, hsa-miR-4486, hsa-miR-484, hsa-miR-6804-5p, hsa-miR-4298,
hsa-miR-24-3p, hsa-miR-155-5p, hsa-miR-4525, hsa-miR-6853-3p, hsa-miR-6852-3p, hsa-miR-199a-3p, hsa-miR-18a-3p, hsa-miR-128-3p, hsa-miR-4438, hsa-miR-6752-5p, hsa-miR-4747-5p, hsa-miR-6856-5p, hsa-miR-5701, hsa-miR-27a-5p, hsa-miR-338-3p, hsa-miR-612, hsa-miR-6780a-3p, hsa-miR-1301-3p, hsa-miR-17-3p, hsa-miR-4534, hsa-miR-6862-5p, hsa-miR-4745-5p, hsa-miR-3658, hsa-miR-363-5p, hsa-miR-3144-5p,
hsa-miR-766-5p, hsa-miR-6745, hsa-miR-1206, hsa-miR-4253, hsa-miR-369-3p, hsa-miR-326, hsa-miR-6759-3p, hsa-miR-3135b, hsa-miR-576-5p, hsa-miR-30a-5p, hsa-miR-4430, hsa-miR-3202, hsa-miR-6758-5p, hsa-miR-6810-5p, hsa-miR-1285-3p, hsa-miR-30c-5p, hsa-miR-92a-3p, hsa-miR-935, hsa-miR-4533, hsa-miR-1238-5p, hsa-miR-4652-5p, hsa-miR-3529-3p, hsa-miR-4722-5p, hsa-miR-8077, hsa-miR-335-3p,
hsa-miR-3613-3p, hsa-miR-330-5p, hsa-miR-608, hsa-miR-6732-5p
